RAB3IP (Homo sapiens): relations recorded in curated interaction databases

RAB3IP interacts with ACE2 (BioGRID) [PMID 34709727]; AFDN (IntAct/BioGRID) [PMID 27173435]; AGAP1 (IntAct/BioGRID) [PMID 27173435]; AKT1S1 (IntAct/BioGRID) [PMID 27173435]; ANKRD30A (BioGRID) [PMID 33961781]; ANKRD34A (IntAct/BioGRID) [PMID 27173435]; ARAF (IntAct/BioGRID) [PMID 27173435]; ARF4 (IntAct/DIP) [PMID 26258637]; BAG6 (IntAct) [PMID 32814053]; BAIAP2 (IntAct/BioGRID) [PMID 27173435]; BANP (IntAct/BioGRID) [PMID 25416956, 26871637, 32296183]; BBS1 (IntAct/DIP) [PMID 17574030, 20308558]; BBS4 (IntAct) [PMID 17574030]; BRCA1 (BioGRID) [PMID 34591612]; BRD4 (IntAct) [PMID 22761572]; CBY1 (IntAct/BioGRID) [PMID 27173435]; CCDC146 (IntAct/BioGRID) [PMID 26186194, 28514442, 33961781]; CCDC196 (IntAct/BioGRID) [PMID 32296183]; CCNYL1 (IntAct/BioGRID) [PMID 27173435]; CDC25B (IntAct/BioGRID) [PMID 27173435]; CDH11 (BioGRID) [PMID 35831314]; CDK16 (IntAct/BioGRID) [PMID 27173435]; CDK18 (IntAct/BioGRID) [PMID 27173435]; CEP170 (IntAct/BioGRID) [PMID 27173435]; CEP43 (IntAct/BioGRID) [PMID 26638075].
RAB3IP interacts with CHCHD3 (IntAct/BioGRID) [PMID 25416956]; DCAF7 (IntAct/BioGRID) [PMID 27173435]; DCLK1 (IntAct/BioGRID) [PMID 27173435]; DEPDC1B (IntAct/BioGRID) [PMID 27173435]; DMWD (IntAct) [PMID 32814053]; DNAJB13 (IntAct/BioGRID) [PMID 32296183]; DNAJB6 (IntAct) [PMID 32814053]; DNM2 (IntAct) [PMID 32814053]; EDC3 (IntAct/BioGRID) [PMID 27173435]; EIF4E2 (IntAct/BioGRID) [PMID 27173435]; EPN2 (IntAct/BioGRID) [PMID 27173435]; FAM110A (IntAct/BioGRID) [PMID 27173435]; FAM110B (IntAct/BioGRID) [PMID 27173435]; FAM124A (IntAct/BioGRID) [PMID 25416956]; FAM53C (IntAct/BioGRID) [PMID 27173435]; FOXA1 (BioGRID) [PMID 30572598]; GAB2 (IntAct/BioGRID) [PMID 27173435]; GDF15 (BioGRID) [PMID 33961781]; GDF5 (IntAct/BioGRID) [PMID 28514442, 33961781]; GFAP (IntAct) [PMID 32814053]; H1-1 (IntAct/BioGRID) [PMID 30021884]; HNRNPH1 (BioGRID) [PMID 26760575]; HNRNPL (BioGRID) [PMID 28611215]; HSPA1A (IntAct) [PMID 21273506]; HSPA1B (IntAct) [PMID 21273506].
RAB3IP interacts with ICAM5 (IntAct) [PMID 32814053]; JPH3 (IntAct) [PMID 32814053]; KIAA0930 (IntAct/BioGRID) [PMID 27173435]; KLC3 (IntAct/BioGRID) [PMID 27173435]; KLF11 (IntAct) [PMID 32814053]; KRT40 (IntAct/BioGRID) [PMID 25416956]; LIMA1 (IntAct/BioGRID) [PMID 27173435]; LMO7 (IntAct/BioGRID) [PMID 27173435]; MAGI1 (IntAct/BioGRID) [PMID 27173435]; MAP3K2 (IntAct/BioGRID) [PMID 27173435]; MAPKAP1 (IntAct/BioGRID) [PMID 27173435]; MB21D2 (IntAct/BioGRID) [PMID 27173435, 32296183]; MBD3 (IntAct/BioGRID) [PMID 32296183]; MELK (IntAct/BioGRID) [PMID 27173435]; MVP (BioGRID) [PMID 24722188]; NAA10 (IntAct/BioGRID) [PMID 25416956, 32296183]; NDUFV2 (IntAct) [PMID 32814053]; NUAK1 (BioGRID) [PMID 33961781]; NUMBL (IntAct/BioGRID) [PMID 27173435]; PAK4 (IntAct/BioGRID) [PMID 27173435]; PCMT1 (IntAct/BioGRID) [PMID 26186194, 28514442, 33961781]; PDLIM7 (IntAct/BioGRID) [PMID 27173435]; PDZD11 (IntAct/BioGRID) [PMID 27173435]; PEG10 (IntAct/BioGRID) [PMID 32296183]; PFKFB2 (IntAct/BioGRID) [PMID 27173435].
RAB3IP interacts with PHLDB2 (IntAct/BioGRID) [PMID 27173435]; PI4KB (IntAct/BioGRID) [PMID 27173435]; PKN1 (IntAct/BioGRID) [PMID 32296183]; PLEKHA5 (IntAct/BioGRID) [PMID 27173435]; PLOD3 (IntAct/BioGRID) [PMID 21516116, 25416956, 25910212, 29892012]; PPL (IntAct/BioGRID) [PMID 25416956, 32296183]; PRKAB2 (IntAct/BioGRID) [PMID 32296183]; RAB11A (IntAct/DIP/BioGRID) [PMID 20308558, 21273506, 26258637, 34079125]; RAB11B (IntAct) [PMID 21273506]; RAB11FIP3 (IntAct/DIP) [PMID 26258637]; RAB3A (IntAct/BioGRID) [PMID 25416956, 32296183]; RAB3D (IntAct/BioGRID) [PMID 32296183]; RAB3IL1 (IntAct/BioGRID) [PMID 16189514, 19060904, 25416956, 26186194, 27173435, 28514442 and 1 more]; RAB8A (BIND/IntAct/DIP/BioGRID) [PMID 12221131, 20308558, 21273506, 25860027, 26258637, 26824392 and 3 more]; RAB8B (BIND) [PMID 12221131]; RASSF8 (IntAct/BioGRID) [PMID 27173435]; REEP4 (IntAct/BioGRID) [PMID 27173435]; RUFY1 (IntAct/BioGRID) [PMID 25416956, 31515488]; SF3A1 (BioGRID) [PMID 35271311]; SF3B1 (BioGRID) [PMID 35271311]; SFN (IntAct/BioGRID) [PMID 25416956]; SH3BP4 (IntAct/BioGRID) [PMID 27173435]; SH3PXD2A (IntAct/BioGRID) [PMID 27173435]; SIPA1L1 (IntAct/BioGRID) [PMID 27173435]; SPRED1 (IntAct) [PMID 32814053].
RAB3IP interacts with SRGAP2 (IntAct/BioGRID) [PMID 27173435]; SRSF12 (IntAct/BioGRID) [PMID 27173435]; SSX2 (IntAct/BioGRID) [PMID 12007189, 25416956]; SSX2B (IntAct/BioGRID) [PMID 12007189, 25416956]; SUV39H2 (IntAct/BioGRID) [PMID 23455924]; SYDE1 (IntAct/BioGRID) [PMID 27173435]; TBC1D21 (IntAct/BioGRID) [PMID 32296183]; TBC1D25 (IntAct/BioGRID) [PMID 27173435]; TBX5 (BioGRID) [PMID 35182466]; TEPSIN (IntAct/BioGRID) [PMID 32296183]; TESK2 (IntAct/BioGRID) [PMID 27173435]; TMEM102 (IntAct/BioGRID) [PMID 21273506, 27173435]; TNIP2 (BioGRID) [PMID 27609421]; TOR1A (IntAct) [PMID 32814053]; TRAF2 (IntAct/BioGRID) [PMID 28514442, 33961781]; TRAPPC1 (IntAct/BioGRID) [PMID 21273506, 27173435]; TRAPPC10 (IntAct/BioGRID) [PMID 21273506, 27173435]; TRAPPC2 (IntAct) [PMID 21273506]; TRAPPC2L (IntAct/BioGRID) [PMID 21273506, 27173435]; TRAPPC3 (IntAct/BioGRID) [PMID 21273506, 27173435]; TRAPPC4 (IntAct/BioGRID) [PMID 21273506, 27173435]; TRAPPC5 (IntAct) [PMID 21273506]; TRAPPC6A (IntAct/BioGRID) [PMID 21273506, 25416956, 32296183]; TRAPPC6B (IntAct) [PMID 21273506]; TRAPPC9 (IntAct/BioGRID) [PMID 21273506, 27173435].
RAB3IP interacts with TRIM67 (BioGRID) [PMID 36215168]; TXNDC5 (BioGRID) [PMID 21516116]; USP21 (IntAct/BioGRID) [PMID 27173435]; USP8 (IntAct/BioGRID) [PMID 27173435]; YWHAE (IntAct/BioGRID) [PMID 27173435]; ZBTB16 (IntAct/BioGRID) [PMID 32296183]; ZC3H3 (IntAct/BioGRID) [PMID 26186194, 28514442, 33961781]; ZNF410 (IntAct/BioGRID) [PMID 25416956, 32296183]; ZNF638 (IntAct/BioGRID) [PMID 27173435]; ZNF76 (IntAct/BioGRID) [PMID 32296183].